Organism: Gallus gallus
Source: Gene Ontology annotations
Aspect: biological process
Evidence codes: IEA electronic annotation

Genes annotated directly (1):
- PHB2 (prohibitin 2): involved in, IEA

GO term: RIG-I signaling pathway
The series of molecular signals initiated by the binding ssRNA or dsRNA from another organism to the cytoplasmic pattern recognition receptor (PRR) RIG-1 (also known as DDX58). RIG-I detects RNA synthesized during viral replication or shed by non-viral pathogens, and triggers a signaling pathway to protect the host against infection, for example by inducing the expression of cytokines.
Identifier: GO:0039529
Synonyms: DDX58 signaling pathway; retinoic acid inducible gene I signaling pathway; RIG-I signalling pathway; RIG-I-like receptor (RLR) signaling pathway; RIG-like helicase signaling pathway; RIG-like receptor signaling pathway
Parent terms: is a cytoplasmic pattern recognition receptor signaling pathway
